Disease: Kabuki syndrome
Species: Rattus norvegicus
Database: Rat Genome Database disease ontology annotations
Description: A syndrome characterized by multiple congenital anomalies and mental retardation. Other characteristics include a peculiar facial gestalt, short stature, skeletal and visceral abnormalities, cardiac anomalies, and immunological defects.
Identifier: DOID:0060473
Synonyms: Kabuki make up syndrome; Kabuki makeup syndrome; KMS; Niikawa-Kuroki syndrome
Parent terms: is a syndrome; is a vestibular disease; is a hematopoietic system disease; is a Multiple Abnormalities
Child terms with annotated genes: Kabuki Syndrome 1 (7); Kabuki Syndrome 2 (1)
Evidence codes: ISO sequence orthology; ISS sequence or structural similarity

Genes annotated directly (3):
- Kdm5c (lysine demethylase 5C): ISO from ClinVar
- Kdm6a (lysine demethylase 6A): ISO from CTD; ISS from MouseDO
- Kmt2d (lysine methyltransferase 2D): ISO from ClinVar PMID:12482968; ISO from CTD PMID:20711175; ISO PMID:24633898; 2 more

Further genes annotated to more specific terms (5):
- Dnmt3b (DNA methyltransferase 3 beta)
- Hcfc1 (host cell factor C1)
- Kmt2a (lysine methyltransferase 2A)
- Kmt2b (lysine methyltransferase 2B)
- Zbtb24 (zinc finger and BTB domain containing 24)
